histone deacetylase activity, NAD-dependent
Sus scrofa, Gene Ontology annotations

Catalysis of the reaction: N(6)-acetyl-L-lysyl-[histone] + NAD+ + H2O = L-lysyl-[protein] + 2''-O-acetyl-ADP-D-ribose + nicotinamide. This reaction transfers an acetyl group from a histone to NAD, producing nicotinamide.

Identifier: GO:0017136
Synonyms: NAD-dependent histone deacetylase activity; NAD-dependent histone lysine deacetylase activity
Parent terms: is a histone deacetylase activity; is a NAD-dependent protein lysine deacetylase activity
Child terms with annotated genes: histone H3K9 deacetylase activity, NAD-dependent (1); histone H4K16 deacetylase activity, NAD-dependent (1); histone H3K18 deacetylase activity, NAD-dependent (2); histone H3K56 deacetylase activity, NAD-dependent (1)
Aspect: molecular function
Evidence codes: IBA biological aspect of ancestor; IEA electronic annotation

Genes annotated directly (4):
- SIRT3 (sirtuin 3): enables, IBA
- SIRT6 (sirtuin 6): enables, IEA
- SIRT5 (sirtuin 5): enables, IBA
- SIRT2 (sirtuin 2): enables, IBA; IEA

Further genes annotated to more specific terms (1):
- SIRT7 (sirtuin 7)
